Gene set: Abnormal Anterior Commissure Morphology MP:0008225
Species: Mus musculus
Database: Enrichr library MGI Mammalian Phenotype Level 4 2024
Set type: genes associated with a phenotype
Resource: http://www.informatics.jax.org/

Genes (22):
- Htt (huntingtin)
- Marcks (myristoylated alanine rich protein kinase C substrate)
- Plxna4 (plexin A4)
- Itsn1 (intersectin 1 (SH3 domain protein 1A))
- Ppm1l (protein phosphatase 1 (formerly 2C)-like)
- Tsku (tsukushi, small leucine rich proteoglycan)
- Elp2 (elongator acetyltransferase complex subunit 2)
- Epha4 (Eph receptor A4)
- Sema3f (sema domain, immunoglobulin domain (Ig), short basic domain, secreted, (semaphorin) 3F)
- Vax1 (ventral anterior homeobox 1)
- Ndst1 (N-deacetylase/N-sulfotransferase (heparan glucosaminyl) 1)
- Nr2f1 (nuclear receptor subfamily 2, group F, member 1)
- Tbr1 (T-box brain transcription factor 1)
- Hesx1 (homeobox gene expressed in ES cells)
- Nfix (nuclear factor I/X)
- Tubg1 (tubulin, gamma 1)
- Tubb3 (tubulin, beta 3 class III)
- Map3k12 (mitogen-activated protein kinase kinase kinase 12)
- Nrp2 (neuropilin 2)
- Ntn1 (netrin 1)
- Mapk8ip3 (mitogen-activated protein kinase 8 interacting protein 3)
- Shtn1 (shootin 1)
